Organism: Rattus norvegicus
Source: Rat Genome Database disease ontology annotations
Evidence codes: ISO sequence orthology

Genes annotated directly (1):
- Hnmt (histamine N-methyltransferase): ISO from ClinVar; ISO from OMIM

Disease: autosomal recessive intellectual developmental disorder 51
An autosomal recessive intellectual developmental disorder that has material basis in homozygous mutation in the HNMT gene on chromosome 2q22.
Identifier: DOID:0081214
Synonyms: INTELLECTUAL DISABILITY, AUTOSOMAL RECESSIVE 51; Mental Retardation, Autosomal Recessive 51; MRT51
Parent terms: is a autosomal recessive intellectual developmental disorder
